monoatomic ion homeostasis
Sus scrofa, Gene Ontology annotations

Any process involved in the maintenance of an internal steady state of monoatomic ions within an organism or cell. Monatomic ions (also called simple ions) are ions consisting of exactly one atom.

Identifier: GO:0050801
Parent terms: is a chemical homeostasis
Child terms with annotated genes: intracellular monoatomic ion homeostasis (285); monoatomic cation homeostasis (316); monoatomic anion homeostasis (4)
Aspect: biological process
Further genes annotated only to more specific terms: 317
Evidence codes: IBA biological aspect of ancestor; IEA electronic annotation

Genes annotated directly (6):
- SLC4A11 (solute carrier family 4 member 11): involved in, IBA; IEA
- WNK4 (WNK lysine deficient protein kinase 4): involved in, IBA; IEA
- WNK2 (WNK lysine deficient protein kinase 2): involved in, IBA
- UMOD (uromodulin): involved in, IEA
- WNK1 (WNK lysine deficient protein kinase 1): involved in, IBA
- WNK3 (WNK lysine deficient protein kinase 3): involved in, IBA; IEA
